phencyclidine abuse
Homo sapiens, Harmonizome dataset DISEASES Text-mining Gene-Disease Association Evidence Scores

A substance abuse that involves the recurring use of phencyclidine (PCP) drugs despite negative consequences. (Human Disease Ontology, DOID_5062)

Set type: disease
Association: gene-disease associations from automated text-mining of biomedical literature
Measurement: association by text-mining

Genes (8):
GCC1, APOL2, SEMA3B, CAMK2B, FDFT1, CALM2, SCARB1, F2
